Organism: Homo sapiens
Source: Gene Ontology annotations
Aspect: molecular function
Evidence codes: IBA biological aspect of ancestor; IDA direct assay; IEA electronic annotation; IMP mutant phenotype

Genes annotated directly (4):
- ACAA1 (acetyl-CoA acyltransferase 1): enables, IMP PMID:2882519
- ACOX1: enables, IDA PMID:17603022; IBA; IEA
- ACOX2: enables, IBA; IEA
- ACOX3: enables, IEA

GO term: long-chain fatty acyl-CoA oxidase activity
Catalysis of the reaction: a long-chain 2,3-saturated fatty acyl-CoA + O2 = a long-chain (2E)-enoyl-CoA + H2O2.
Identifier: GO:0120524
Parent terms: is a acyl-CoA oxidase activity
